# SCH-202676 hydrobromide

Organism: Homo sapiens
Source: DSigDB
Evidence: ChEMBL activity

Targets (10):
- ALDH1A1 (aldehyde dehydrogenase 1 family member A1): Potency 1412.5 nM
- APOBEC3G (apolipoprotein B mRNA editing enzyme catalytic subunit 3G): IC50 15900.0 nM
- BAZ2B (bromodomain adjacent to zinc finger domain 2B): Potency 8912.5 nM
- EHMT2 (euchromatic histone lysine methyltransferase 2): Potency 1122.0 nM; Potency 354.8 nM
- GMNN (geminin DNA replication inhibitor): Potency 11220.2 nM
- KAT2A (lysine acetyltransferase 2A): Potency 11220.2 nM
- KDM4A (lysine demethylase 4A): Potency 22387.2 nM
- KDM4E (lysine demethylase 4E): Potency 3162.3 nM
- MAPT (microtubule associated protein tau): Potency 22387.2 nM
- MPHOSPH8 (M-phase phosphoprotein 8): Potency 4466.8 nM
